Disease: non-syndromic X-linked intellectual disability 41
Species: Mus musculus
Database: Alliance of Genome Resources disease annotations
Description: A non-syndromic X-linked intellectual disability characterized by mild to moderate intellectual disability that has material basis in heterozygous mutation in the GDI1 gene on chromosome Xq28.
Identifier: DOID:0112058
Synonyms: INTELLECTUAL DISABILITY, X-LINKED 41; MRX41; MRX48; XLID41; X-linked intellectual developmental disorder 41; X-linked mental retardation 41
Parent terms: is a non-syndromic X-linked intellectual disability; is a X-linked dominant disease
Evidence codes: IEA electronic annotation

Associated genes (1):
- Gdi1 (GDP dissociation inhibitor 1): implicated via orthology, IEA based on GDI1 (Hsa)
